# neurodevelopmental disorder with microcephaly, cortical malformations, and spasticity

Organism: Caenorhabditis elegans
Source: Alliance of Genome Resources disease annotations
Evidence codes: IEA electronic annotation

An autosomal recessive intellectual developmental disorder characterized by developmental delay, microcephaly, impaired speech and ambulation, epilepsy, and cortical malformations, with a relatively wide spectrum of severity ranging from early death to intellectual disability with mild motor impairment, that has material basis in homozygous or compound heterozygous mutation in the TMX2 gene on chromosome 11q12.

Associated genes (1):
- C35D10.10 (Thioredoxin-related transmembrane protein 2 homolog): implicated via orthology, IEA based on TMX2 (Hsa)

Identifier: DOID:0070832
Synonyms: NEDMCMS; VANDERVORE-SCHOT SYNDROME
Parent terms: is a autosomal recessive intellectual developmental disorder; is a microcephaly; is a Muscle Spasticity
